# positive regulation of protein localization to early endosome (GO:1902966)

Organism: Mus musculus
Source: miEAA, GO Annotations indirect mature

microRNAs (64):
- mmu-let-7a-5p
- mmu-let-7b-5p
- mmu-let-7c-5p
- mmu-let-7d-5p
- mmu-let-7e-5p
- mmu-let-7f-5p
- mmu-let-7g-5p
- mmu-let-7i-5p
- mmu-miR-106a-5p
- mmu-miR-1192
- mmu-miR-1199-5p
- mmu-miR-126a-3p
- mmu-miR-136-5p
- mmu-miR-138-5p
- mmu-miR-146a-5p
- mmu-miR-149-5p
- mmu-miR-150-5p
- mmu-miR-15a-5p
- mmu-miR-16-5p
- mmu-miR-17-3p
- mmu-miR-17-5p
- mmu-miR-181a-5p
- mmu-miR-185-5p
- mmu-miR-1894-5p
- mmu-miR-1912-3p
- mmu-miR-1943-5p
- mmu-miR-1961
- mmu-miR-200b-3p
- mmu-miR-200c-3p
- mmu-miR-202-3p
- mmu-miR-20a-5p
- mmu-miR-20b-5p
- mmu-miR-297a-5p
- mmu-miR-29b-3p
- mmu-miR-3072-3p
- mmu-miR-3087-3p
- mmu-miR-324-3p
- mmu-miR-329-3p
- mmu-miR-335-3p
- mmu-miR-340-5p
- mmu-miR-344d-3p
- mmu-miR-344e-3p
- mmu-miR-3470b
- mmu-miR-3473a
- mmu-miR-3473c
- mmu-miR-34b-5p
- mmu-miR-362-3p
- mmu-miR-369-3p
- mmu-miR-381-3p
- mmu-miR-410-3p
- mmu-miR-429-3p
- mmu-miR-466f-3p
- mmu-miR-466i-3p
- mmu-miR-495-3p
- mmu-miR-499-5p
- mmu-miR-511-3p
- mmu-miR-539-3p
- mmu-miR-582-5p
- mmu-miR-669f-3p
- mmu-miR-741-3p
- mmu-miR-7b-5p
- mmu-miR-882
- mmu-miR-93-5p
- mmu-miR-98-5p
